Organism: Caenorhabditis elegans
Source: Gene Ontology annotations
Aspect: biological process
Evidence codes: IBA biological aspect of ancestor

Genes annotated directly (1):
- M01F1.4 (Transmembrane protein 245): involved in, IBA

GO term: autoinducer AI-2 transmembrane transport
The process in which (2R,4S)-2-methyltetrahydrofuran-2,3,3,4-tetrol (autoinducer AI-2) is transported across a membrane. AI-2 is produced by prokaryotes and is believed to play a role in quorum sensing.
Identifier: GO:1905887
Synonyms: (2R,4S)-2-methyltetrahydrofuran-2,3,3,4-tetrol transmembrane transport; AI-2 transmembrane transport; autoinducer 2 transmembrane transport
Parent terms: is a polyol transmembrane transport
